# Isovaleryl-CoA dehydrogenase deficiency

Organism: Homo sapiens
Source: DisGeNET, all sources
Class: Disease or Syndrome

Score 0.3 or more (1):
- IVD (isovaleryl-CoA dehydrogenase)

Score below 0.1, mostly text-mined (21):
LUM AGT GSK3B MT-CO1 MT-CO2 MYC PIK3CA PLA2G1B PTGS1 PTGS2 TERF2 VEGFA YWHAZ TBPL1 PTGES TUBB4A GNA13 CTHRC1 PLB1 MIR29C MTCO2P12

UMLS: C0268575
